GO term: nuclear matrix anchoring at nuclear membrane
Species: Arabidopsis thaliana
Database: Gene Ontology annotations
Description: The process in which the nuclear matrix, the dense fibrillar network lying on the inner side of the nuclear membrane, is directly or indirectly linked to the nuclear membrane.
Identifier: GO:0090292
Synonyms: nucleoskeleton anchoring at nuclear membrane
Parent terms: is a nuclear matrix organization; is a maintenance of protein location in nucleus
Aspect: biological process
Evidence codes: IDA direct assay; IPI physical interaction

Genes annotated directly (1):
- AT5G46070 (Guanylate-binding family protein): involved in, IDA PMID:36269771; IPI with LINC1, AT5G20200 PMID:36269771
